Organism: Homo sapiens
Source: Orphanet rare diseases and associated genes

Associated genes (1):
- CRB2 (crumbs cell polarity complex component 2): disease-causing germline mutation(s), PMID:25557780

Disease: Ventriculomegaly-cystic kidney disease
A rare genetic syndrome with a central nervous system malformation as a major feature, characterized by a triad of high alpha-fetoprotein levels in both maternal serum and amniotic fluid, cerebral ventriculomegaly, and renal macro- and microcysts. Variable findings include congenital nephrotic syndrome, aqueductal stenosis, gray matter heterotopias, and cardiac malformations, among others.
Identifier: ORPHA:443988
Parent terms: is a Other syndrome with a central nervous system malformation as a major feature; is a Genetic cystic renal disease; is a Rare disorder potentially indicated for kidney transplant
